Relations of Homo sapiens MMP3 in MSigDB transcription factor motif sets, through Pathway Commons

MMP3 has its expression controlled by BACH1; ETS1; ETS2; JUN.